# PD180749

Organism: Homo sapiens
Source: Probes & Drugs

Targets (5):
- CA1 (carbonic anhydrase 1): biochemical pActivity 7.02
- MTCA1: biochemical pActivity 5.16
- CA2 (carbonic anhydrase 2): biochemical pActivity 7.06
- CA9 (carbonic anhydrase 9): biochemical pActivity 8.23; cellular pActivity 8.23
- CA12 (carbonic anhydrase 12): biochemical pActivity 8.14; cellular pActivity 8.14
